Organism: Homo sapiens
Source: Enrichr library Rummagene signatures
Set type: gene sets mined from supplementary tables of open-access papers
Resource: https://rummagene.com/

Labelled up (464):
AADAC, AANAT, ABCA1, ABCA13, ABCA6, ABCA8, ABCC4, ACKR3, ADAMTS14, ADAMTS3, ADAMTS4, ADAMTS5, ADGRA3, ADGRE2, ADGRE5, ADGRG1, AGPAT4, AHR, AHRR, AKR1B1, AKR1B10, AKR1B15, AKR1C1, AKR1C2, AKR1C3,
AKR1C4, ALOX5AP, ALPK3, AMPD3, ANGPT2, ANGPTL4, ANK3, ANKH, ANKRD10, ANKRD44, ANXA10, APOA1, AREG, ARG2, ARHGAP26, ARL4C, ARMC9, ARNT2, ARRDC3, ARVCF, ASF1A, ATP2B1, AUH, B3GNT5, BAALC,
BACH2, BAMBI, BATF, BAZ2B, BCL2A1, BCL2L11, BDH1, BDH2, BDKRB2, BIK, BMERB1, BMF, BMP2, BPGM, BRINP3, BRMS1L, C1QTNF6, CALHM6, CAPS2, CCDC30, CCL2, CCL7, CCNB3, CDH18, CDK13,
CDK5RAP2, CDKN2A, CDKN2B, CDO1, CEMIP, CEP162, CEP19, CFAP206, CHRM2, CHRM3, CHST1, CILK1, CISH, CLCN3, CLN8, CMKLR1, COL13A1, COL15A1, COL24A1, COL5A3, COL7A1, COMP, COQ8A, CPEB1, CPZ,
CREBRF, CRLF1, CRTC1, CSF1R, CSRP2, CTSC, CTSL, CTSV, CXADR, CXCL10, CXCR4, CXXC4, CXXC5, CYP19A1, CYP1A1, CYP1B1, CYP2S1, CYP3A5, DAAM1, DACT3, DCSTAMP, DDR1, DEPP1, DEPTOR, DGKG,
DIXDC1, DLL1, DLX2, DMTN, DNAJC6, DNALI1, DNMT3A, DPYSL3, DRC10, E2F7, EDNRA, EFR3B, EGR1, EGR2, EHF, EPC2, EPGN, EPHA7, EPHX1, EPHX4, EREG, ESPNL, ETV1, F2R, F2RL1,
FAM117B, FANK1, FBXL20, FBXO32, FCGR2A, FCGR2B, FCGR2C, FMNL3, FOSB, FOXF1, FOXO1, FOXQ1, FRAT1, FRAT2, G0S2, G6PD, GALM, GAP43, GATAD2B, GDF15, GEM, GNA13, GNG11, GNG2, GP1BB,
GPNMB, GPR137C, GPR183, GPR68, GPRC5C, GRB14, GREM2, GSR, HBP1, HES1, HEY1, HGF, HIPK2, HK2, HMOX1, HS3ST1, HSD11B1, HSD17B2, HSPB3, HSPB7, HTR2A, HTR7, HTRA3, HVCN1, IFNAR2,
IFNE, IGDCC4, IGF1R, IGFBP5, IL1A, IL1B, IL1RN, IL24, IL33, IL4I1, IL6ST, INPP4B, INSR, IP6K2, IRAK2, ITGA10, ITGA11, ITGA2, ITGB8, ITPR1, JAKMIP3, JARID2, JMY, JUNB, JUP,
KALRN, KCND2, KCNE4, KCTD12, KDM6B, KDR, KIAA1549, KIF5C, KIT, KLF9, KLHL24, LACC1, LAMB3, LCA5, LDLRAD4, LEF1, LHFPL2, LIF, LIPG, LMO2, LONRF2, LPAR6, LRFN2, LRFN5, LRIG1,
LRP4, LRRC73, LRRK2, LSAMP, MAFB, MALL, MAP2, MAP3K4, MAP3K8, MCTP1, MDGA1, MEDAG, MEGF9, MEX3A, MEX3B, MFSD2B, MID1, MMAB, MMD, MMP1, MMP10, MMP3, MON2, MRTFB, MSC,
MTHFD2L, MTSS1, MXI1, MYLIP, NAMPT, NARF, NCKAP5, NDRG2, NDRG4, NFIL3, NKAIN1, NMB, NOTCH3, NOVA1, NPM2, NPPC, NPTX1, NR0B1, NTS, OLFML2A, OTULINL, P2RY6, PABPN1L, PAQR5, PARD6G,
PARP11, PCDH18, PDCD4, PDGFRA, PDGFRB, PDK4, PECAM1, PELI1, PELI2, PENK, PFKFB4, PGD, PGPEP1, PHEX, PIEZO2, PIK3IP1, PIN4, PIR, PITPNC1, PIWIL4, PLA2G2F, PLA2G4A, PLA2G4C, PLAU, PLXNA4,
PMCH, PMCHL1, PMCHL2, PMEPA1, PNMA8A, PNRC1, PRR5L, PRRT2, PRSS35, PTGS2, PTPRB, RAB27B, RAB7B, RADX, RARB, RASD1, RASGRP3, RASSF2, RBBP4, RELB, RFTN2, RGCC, RGS17, RGS2, RHOBTB1,
RHOU, RIMBP3, RIMBP3B, RIMBP3C, RIPK4, RIPOR3, RMND5A, RNF112, RNF144A, RNF186, ROBO4, RPS6KA5, SALL2, SAV1, SCG2, SCG5, SCIN, SDCBP2, SEMA3A, SERPIND1, SERPINE3, SGCG, SH3KBP1, SHC4, SHISAL1,
SHLD1, SIPA1L2, SLC12A8, SLC13A3, SLC14A1, SLC16A6, SLC1A3, SLC22A23, SLC2A12, SLC40A1, SLC6A15, SLC6A6, SLC7A11, SLC7A8, SLC9A9, SLCO2B1, SMIM3, SNTB1, SNX9, SORBS2, SORD, SOX13, SOX17, SOX4, SPART,
SPINK4, SPRY1, SQSTM1, SRRM3, ST6GAL1, ST6GAL2, ST8SIA4, STC1, STK17B, STK38L, STON1, STON1-GTF2A1L, SYNDIG1, SYT14, TAMALIN, TBC1D8, TCF7, TCP11L2, TDO2, TFPI2, TGFB3, THBD, TIPE3, TMEM119, TMEM121B,
TMEM156, TMEM158, TMEM26, TNFAIP6, TNFAIP8, TNFRSF11B, TNFSF13B, TNFSF9, TNIP3, TP53, TP53INP1, TPST1, TRAF1, TRIB2, TRIM47, TRPA1, TSC22D1, TSHZ1, TSPAN13, TTC29, TYRP1, ULK1, UNC13C, UNKL, VAMP1,
VDR, VSIG10L, WLS, YPEL2, ZC2HC1A, ZCCHC14, ZCWPW1, ZFYVE28, ZMIZ1, ZNF184, ZNF521, ZNF608, ZNF667, ZSWIM5

Gene set: PMC4046657-12864 2013 5655 MOESM2 ESM.xls-Significant up-GeneName
Study: PMC4046657
